# MPSK1 (serine/threonine kinase 16)

Organism: Homo sapiens
Source: KEA3, The Kinase Library library
Content: substrates predicted from peptide-array kinase motifs

Predicted substrates (738):
ABCC4, ABI1, ABRAXAS2, ACBD3, ADAM10, ADARB2, ADD1, ADRA1D, ADRA2A, ADRB1, AEBP2, AFF1, AHDC1, AHNAK, AHNAK2, AK2, AKAP11, AKAP4, AKAP8, ALPK3, AMOT, AMOTL2, ANKHD1, ANKLE2, ANKRD11,
ANKRD13D, ANKZF1, ANLN, APBA1, APIP, AQP2, ARHGAP17, ARHGAP21, ARHGAP26, ARHGEF11, ARHGEF16, ARHGEF17, ARHGEF40, ARID1A, ARID2, ARL6IP6, ARMCX2, ATXN2, ATXN2L, BAG3, BAG6, BAZ2A, BBC3, BCAS2, BCL11A,
BCL11B, BCOR, BICC1, BIN2, BIRC6, BRCA1, BRCA2, BRPF1, BRSK1, BTBD1, CACNA1H, CADPS, CAMLG, CAPG, CARD11, CARHSP1, CAVIN3, CBARP, CBX2, CCDC117, CCDC6, CCDC61, CCDC86, CCDC9, CCDC97,
CCNE1, CCNL2, CCT4, CCT8, CD19, CD2BP2, CDAN1, CDC25C, CDC42BPB, CDC7, CDCA3, CDHR2, CDK12, CDK13, CDKN1A, CEBPA, CEBPB, CEBPE, CENPA, CENPV, CEP170B, CEP41, CEP89, CFDP1, CHAMP1,
CHD8, CHUK, CIC, CLASP1, CLASP2, CLDN3, CLDN9, CLTC, CNOT10, CNOT12, COBL, COL12A1, COL14A1, COL1A1, COL4A3, COPE, COPS7A, CPNE8, CRACR2A, CRAMP1, CRK, CROCC, CSNK1E, CTCF, CUEDC1,
CUX1, CYS1, DAZAP1, DBN1, DBP, DCBLD1, DCP1B, DDI2, DDX10, DDX49, DDX54, DEAF1, DGKQ, DIDO1, DLGAP4, DMAC1, DMWD, DNAJA3, DNAJC1, DNM1, DNM3, DOCK1, DOCK5, DSP, DUSP8,
DYRK2, E2F4, E4F1, ECD, EGFR, EHHADH, EHMT2, EIF2AK3, EIF4B, EIF4EBP1, EIF4EBP2, EIF4G1, EIF4G2, ELK1, EMILIN1, EML1, EML3, EP300, EP400, EPHB4, EPS8, EPS8L2, EPS8L3, ERBB2, ERBB4,
EXOC3L2, EXOSC1, EXOSC4, FAM110A, FAM219B, FANCG, FARP1, FBRSL1, FGB, FGD5, FIZ1, FLNB, FOSL2, FOXJ2, FOXK1, FOXL2, FUS, GAB1, GAD2, GAPDH, GART, GAS2L1, GGA3, GIGYF1, GIPC1,
GJB1, GLI1, GNB2, GNB4, GOLM2, GORASP1, GPATCH8, GPR68, GPRIN3, GRAMD1A, GRB7, GRIA1, GSK3A, GTF2F1, GTF2I, GTSE1, H3-3A, H3-3B, H3-4, H3-7, H3C1, H3C10, H3C11, H3C12, H3C13,
H3C14, H3C15, H3C2, H3C3, H3C4, H3C6, H3C7, H3C8, HABP4, HACD1, HASPIN, HCN2, HDAC4, HDGF, HECA, HECTD1, HECTD3, HMG20A, HNF1B, HNRNPA0, HNRNPA2B1, HNRNPA3, HNRNPF, HNRNPUL1, HOXA10,
HPS6, HSPA12B, HSPA8, HUWE1, IFT74, IL17RC, IL6ST, ILF3, INKA2, INPPL1, INTS9, IRAK1, IRF2BP2, IRS1, IRS2, IRX5, IST1, ITCH, ITPRID2, JCAD, JPH2, JUNB, JUND, KANK2, KANK3,
KANSL1, KANSL3, KAT5, KAT7, KAT8, KCNK12, KCNQ3, KDF1, KDM2A, KDM6B, KIF1C, KLF16, KLF2, KLF4, KLHDC7B, KMT2A, KMT2B, KMT2C, KMT2D, KNDC1, KSR1, KSR2, LAD1, LAMTOR1, LARP1,
LBR, LDB3, LIN37, LMNA, LMNB1, LRBA, LRP6, LRRFIP1, LSR, LYSMD2, MACF1, MANEAL, MAP1A, MAP2, MAP2K1, MAP2K2, MAP3K11, MAP3K21, MAP7, MAP7D1, MAP7D2, MAPKAPK2, MAPT, MARCKS, MARVELD2,
MAVS, MAZ, MCM9, MCRS1, MED1, MEPCE, METTL3, MICALL1, MIDEAS, MIER1, MINK1, MKI67, MLLT1, MLLT6, MOSPD3, MPG, MPLKIP, MRTFA, MRTFB, MSANTD2, MTA1, MTA2, MTCL1, MTMR14, MYCBP2,
MYH14, MYOM1, NACA, NCAPH, NCF4, NCOA2, NCOR1, NDUFA12, NECAP2, NELFE, NFATC3, NHERF2, NHSL1, NHSL3, NIBAN1, NISCH, NKTR, NKX2-4, NLGN2, NOL3, NONO, NOXA1, NPAT, NR2F1, NR4A2,
NUP107, NUP133, NUP160, NUP188, NUP210, NUP50, OGFR, OXSR1, P2RY2, PABIR1, PABIR2, PABPN1, PACSIN3, PAK6, PARP1, PATZ1, PCDHA1, PCDHA10, PCDHA11, PCDHA12, PCDHA13, PCDHA2, PCDHA3, PCDHA5, PCDHA6,
PCDHA7, PCDHA8, PCDHA9, PCDHAC1, PCDHAC2, PCGF2, PCIF1, PCNT, PDCD6IP, PDE3B, PDE4D, PDLIM2, PDXDC1, PELP1, PEPD, PER1, PERM1, PGBD3, PHACTR4, PHC3, PHF23, PHIP, PIK3R2, PIM2, PKM,
PKMYT1, PKN3, PKP1, PKP3, PLEKHA4, PLEKHA6, PLEKHG5, PNKP, PNP, POGZ, POLE4, POLL, POLR1G, POLR3D, POM121, POU2F1, PPFIA1, PPFIA3, PPME1, PPP1R14B, PPP1R18, PPP1R26, PPP1R37, PPP1R3D, PRDM13,
PRKG1, PRKN, PRR11, PRR14, PRR33, PRR36, PRRC2A, PSMB7, PTPN11, PTPN18, PTPRU, PYGO2, RABAC1, RAD9A, RANBP2, RAPGEF6, RAPH1, RARA, RASAL3, RASD1, RASIP1, RAVER1, RB1, RBM12B, RBM33,
RBM39, RBMX, RBMXL1, RBX1, REM2, REPIN1, REPS1, RETREG2, REXO1, RGPD1, RGPD2, RGPD3, RGPD4, RGPD5, RGPD6, RIPK3, RITA1, RLF, RNFT1, RNPEP, RPL13, RPRD2, RPS2, RPS6, RPS6KA1,
RPS6KA4, RRAS, RRM2, RRP1B, RUSC2, SACK1H, SAMD1, SAMD11, SAP130, SART1, SASH1, SCARF2, SCNN1B, SCRIB, SEC24C, SEC61B, SETD1A, SETD3, SETD5, SF3B1, SFPQ, SGIP1, SGK1, SH2B1, SH3BP1,
SH3KBP1, SHKBP1, SIN3A, SIN3B, SIPA1L2, SIT1, SLAIN2, SLC7A10, SLC7A8, SLCO4A1, SLTM, SMC4, SMG7, SMG8, SMG9, SMURF2, SNAI1, SNAPIN, SNIP1, SOS1, SOWAHC, SOX15, SOX4, SOX9, SPAG5,
SPCS2, SPEG, SPEN, SPICE1, SPNS1, SPNS2, SQSTM1, SRA1, SRCIN1, SRRM1, SRRM2, SRSF4, SRSF6, SSB, SSH3, STAC2, STK11IP, STK17A, STRN4, SUN2, SUZ12, SWI5, SYDE1, SYNM, SYNPO2,
TAB3, TACC2, TAF12, TAF4, TAF6, TAF8, TANC2, TASOR, TBC1D10B, TBC1D22A, TBCB, TBXA2R, TCF20, TCOF1, TEDC2, TENT2, TENT4B, TEX14, TFPT, THRAP3, TLK1, TLK2, TMCO1, TMEM245, TMEM51,
TMEM63A, TMPO, TNFAIP1, TNK1, TNRC18, TNRC6B, TNS3, TOM1, TOM1L2, TOMM70, TOR4A, TP53, TP53BP1, TPCN1, TPRN, TRA2A, TRAPPC12, TRIM28, TRIP10, TSC22D4, TSSC4, TTN, TXLNG, UBAP2L, UBR4,
UBR5, UCKL1, UIMC1, ULK1, UNC13D, UNG, URB1, USP33, USP36, USP42, USP6NL, UVSSA, VDAC1, VDAC2, VHL, VIM, VIRMA, VPS13C, VPS28, VPS51, WASHC2A, WASHC2C, WBP11, WDR44, WDR6,
WDR62, WEE1, WIPF1, WIZ, WNK1, WNK3, WRNIP1, WWC2, XPC, YBX1, YBX3, YRDC, YY1, ZBTB10, ZBTB21, ZBTB24, ZBTB4, ZBTB43, ZBTB7A, ZC3H10, ZC3H14, ZC3H4, ZC3HAV1, ZC3HC1, ZCCHC7,
ZDHHC5, ZDHHC8, ZFC3H1, ZFP1, ZFP3, ZFP36L1, ZFP62, ZFPL1, ZFPM1, ZFYVE26, ZKSCAN1, ZKSCAN3, ZKSCAN7, ZKSCAN8, ZMIZ2, ZMYM3, ZMYND8, ZNF121, ZNF19, ZNF23, ZNF24, ZNF250, ZNF264, ZNF268, ZNF282,
ZNF286A, ZNF3, ZNF311, ZNF316, ZNF362, ZNF37A, ZNF384, ZNF397, ZNF408, ZNF428, ZNF444, ZNF460, ZNF503, ZNF513, ZNF543, ZNF574, ZNF584, ZNF586, ZNF587, ZNF608, ZNF614, ZNF629, ZNF658, ZNF660, ZNF687,
ZNF689, ZNF771, ZNF787, ZNF805, ZNF830, ZNF852, ZNF883, ZSCAN12, ZSCAN30, ZSCAN31, ZSWIM8, ZYX, ZZEF1
